MEKK3 messenger RNA (MAP3K3 mRNA)
Therapeutic Target Database, literature-reported target

Gene: MAP3K3
Synonyms: Mitogen-activated protein kinase kinase kinase 3 (mRNA); MEKK3 (mRNA); MEKK 3 (mRNA); MEK kinase 3 (mRNA); MAPKKK3 (mRNA)
Class: mRNA target
EC number: EC 2.7.11.25
Function: Mediates activation of the NF-kappa-B, AP1 and DDIT3 transcriptional regulators. Component of a protein kinase signal transduction cascade.

Drugs by highest clinical status
Investigative: ISIS 122971; ISIS 122976; ISIS 122985; ISIS 122991; ISIS 122974; ISIS 122975; ISIS 122970; ISIS 122984; ISIS 122986; ISIS 122990
